Organism: Homo sapiens
Source: Harmonizome dataset TISSUES Text-mining Tissue Protein Expression Evidence Scores
Set type: tissue
Association: protein-tissue associations from automated text-mining of biomedical literature
Measurement: association by text-mining

Genes (72):
MZT1, SPTSSA, ANAPC13, PRPF19, RSPH6A, RSPH4A, ATP6V0B, TUBD1, SPTSSB, ADH1A, EIF4A3, API5, AP1M1, SEC24B, DNAJC22, PIKFYVE, USP1, DGAT2L6, GLRA2, USP2, TBPL1, INCENP, FA2H, LIN7A, PTDSS1,
NLN, TUBA1A, SEC24A, CHIA, GUSB, METTL13, TAF8, SRSF2, BECN1, AGPS, FBN2, AURKA, DDX19B, PIWIL1, H2BC18, H2BC26, H2BC9, H2BC5, H2BC1, GOLPH3, H2BC7, H2BC4, HMGA1, MNX1, CNOT2,
EEF1A1, ADSL, PSPC1, H3-7, ENO1, H3-3A, H3-3B, MFGE8, CDSN, MMUT, CTSA, PSPH, MYB, SDF4, GSTM1, DDX47, CALR, SPARC, SRM, TMBIM6, H2AX, TAP1

Gene set: microgametophyte
A plant body or cell lineage, formed by vegetative growth of the microspore, that produces the male gametes of a heterosporous plant. (BRENDA Tissue and Enzyme Source Ontology, BTO_0000147)
